Set: PMC4147934-1755-8794-7-50-S3.xlsx-gene-set table-MYC New MYC
Species: Homo sapiens
Database: Enrichr library Rummagene transcription factors
Study: PMC4147934
Set type: gene sets mined from supplementary tables of open-access papers
Resource: https://rummagene.com/

Genes (325):
AAAS, AASDHPPT, ABCB8, ABCE1, ADH5, ADHFE1, ADPGK, ADSL, AGPAT5, AHI1, AKT1S1, ALAD, AMD1, AMH, ANAPC10, ANKRD10, ANP32B, ARFRP1, ARMC8, ARV1, ATAD2, ATAD3A, ATAD3B, ATAD3C, ATF4,
ATF7, ATIC, ATP5F1C, ATP5F1E, ATP5F1EP2, ATP5IF1, ATP5MC2, ATP6V1F, AURKB, BABAM2, BCLAF1, BIRC2, BIVM, BRD8, CACYBP, CANX, CBX3, CBX5, CCND1, CCNI, CCT3, CCT4, CCT7, CCT8, CDK4,
CDT1, CETN3, CFL1, CHCHD1, CLNS1A, CLPP, CNIH4, CNOT4, COG4, COX5A, COX8A, CRAT, CSDE1, CSNK2A1, CSNK2A3, CSTF1, DARS1, DBR1, DBT, DDB1, DDX17, DDX31, DDX5, DDX54, DERL2,
DHX9, DLST, DNAJB4, DNAJC8, DPH3, DPH3P1, DTL, DYNC2I2, EBNA1BP2, EEF1A1, EEF1A1P5, EEF1B2, EEF2, EIF2S2, EIF4A2, EIF5A, EIF5AL1, ELK4, ELP1, ENO3, EPRS1, ERH, EWSR1, EXOSC1, FASTKD4,
FCHSD2, FN1, FNBP4, FUBP1, G3BP1, GDF9, GMFB, GMPS, GNAS, GNPAT, GTF2IRD2, GTF2IRD2B, GTF3C4, HDLBP, HELLS, HMGA1, HMMR, HSD17B12, HSPA14, HSPD1, IARS1, IFRD1, ILF3, IMP4, INCENP,
IPO7, JMJD6, JUNB, KBTBD3, KCTD9, KIF20A, KIFC1, LAPTM4A, LDHA, LMAN2, LNPEP, LRRC40, LRSAM1, LSM2, LUC7L, MAF1, MAN1B1, MAP3K12, MAT2B, MCM4, MCM5, MCM6, MIS12, MMAA, MRPL12,
MRPL17, MRPL18, MRPL36, MRPL49, MRPL50, MRPL57, MRPS12, MRPS28, MRPS30, MSH4, MTHFD1, MTHFD1L, MUS81, MUTYH, MYO1G, NACA, NDUFA13, NDUFS1, NEK8, NFE2L1, NFYC, NMD3, NME1, NOLC1, NPM1,
NT5C3A, NUCLEOLIN, NUP50, NUTF2, NVL, OSGEP, PAICS, PASK, PCBP1, PFN1, PIGW, PLA2G6, PLEKHJ1, PLK4, PLOD3, PMF1, PMF1-BGLAP, PNN, PNPLA2, POGLUT2, POLH, POLR3B, POP7, PPCS, PPID,
PPP1R15B, PPP1R7, PRDX1, PRKAB1, PRKDC, PRPF19, PRPF38B, PSAT1, PSME3, PTBP1, PTPA, QTRT2, RAB25, RAB34, RACK1, RAD1, RAD50, RAF1, RANBP1, RANBP2, RBKS, RCC1, RCC1L, RDH10, RGS14,
RLBP1, RNF4, RNF41, RNMT, RPL14, RPL18, RPL23, RPL23A, RPL28, RPL3, RPL32, RPL35A, RPL37, RPL7, RPLP1, RPLP2, RPS11, RPS12, RPS13, RPS14, RPS19, RPS24, RPS25, RPS27A, RPS27L,
RPS3, RRS1, RTCA, S100A13, SAMD10, SARS2, SCAMP4, SEH1L, SESN2, SF3A1, SF3A2, SF3B3, SGO2, SLBP, SLC25A10, SLC33A1, SLC3A2, SLC6A9, SLC7A6, SLC9A8, SMARCAD1, SNRPA, SNRPA1, SNX5, SOD1,
SOS1, SP1, SPHK2, SS18, ST13, ST13P4, ST13P5, STC2, STX12, SUMF1, SUPV3L1, SUZ12, TACC3, TAF12, TAF15, TARBP2, TBC1D17, TCEA1, TCP1, THRAP3, TIAL1, TIMM9, TM9SF4, TNFAIP1, TNPO3,
TOMM20, TOPORS, TRAPPC4, TRAPPC6B, TRIM8, TRIP13, TRMT10A, TRNT1, TUBA3C, TUBA3D, UBE2I, UBQLN4, UNG, UTP4, VPS16, WEE1, XPO5, XRN2, ZCCHC7, ZDHHC16, ZFP36L2, ZGPAT, ZMYND12, ZNHIT1, ZNHIT2
